Organism: Homo sapiens
Source: Harmonizome dataset GO Biological Process Annotations 2015
Set type: biological process

Genes (16):
- CAMP (cathelicidin antimicrobial peptide)
- CCL2 (C-C motif chemokine ligand 2)
- CHI3L1 (chitinase 3 like 1)
- CITED1 (Cbp/p300 interacting transactivator with ED-rich tail 1)
- CRIPTO (cripto, EGF-CFC family member)
- FOXA2 (forkhead box A2)
- MYB (MYB proto-oncogene, transcription factor)
- NFKB1 (nuclear factor kappa B subunit 1)
- PHB1 (prohibitin 1)
- PID1 (phosphotyrosine interaction domain containing 1)
- PTGIS (prostaglandin I2 synthase)
- RELA (RELA proto-oncogene, NF-kB subunit)
- SELPLG (selectin P ligand)
- SFTPC (surfactant protein C)
- ST3GAL6 (ST3 beta-galactoside alpha-2,3-sialyltransferase 6)
- TRAF7 (TNF receptor associated factor 7)

Set: response to interleukin-6
Any process that results in a change in state or activity of a cell or an organism (in terms of movement, secretion, enzyme production, gene expression, etc.) as a result of an interleukin-6 stimulus. (Gene Ontology, GO_0070741)
Link: http://amigo.geneontology.org/amigo/term/GO:0070741
